ZNF324 (zinc finger protein 324)
Homo sapiens, ChEA3 tissue library, retina

Content: genes co-expressed with the factor in samples of this tissue

Co-expressed genes (300):
RTL10, ZNF324B, BRD1, MCM3AP, DIDO1, RLIM, ZSWIM3, ZNF586, GZF1, CRKL, KMT5C, MTMR3, CRNKL1, ZNF749, GID8, LSM14B, ZXDB, ZNF227, ZNF543, RBM12, KDM5C, PRR14L, ZNF845, ZNF304, NONO,
MAU2, KDM6A, MBD1, RAE1, ZBED4, ARMCX5, RTL6, NKRF, DGCR8, ZNF417, PANK2, USP9X, ZNF841, TTI1, SNRPD3, BRWD3, EWSR1, TUBGCP6, CSTF1, HDHD5, TMLHE, AMER1, ZNF446, SMG8, RBM39,
PHKA2, XRCC6, NEURL4, CCDC134, L3MBTL2, POLA1, FAM199X, USP22, RBM10, VPS16, NCAPH2, SRRD, EXOC7, NINL, ELP5, AKAP8, SPECC1L, PDHA1, ZNF211, ZNF112, ATRX, ABCB7, MYO9B, LTN1, BRWD1,
CYP2D6, ZNF175, GPKOW, C19orf44, CTD-2192J16.20, CSNK1E, RPRD1B, TAB1, MORC3, GCDH, SUGP2, TTC3, ZNF8-ERVK3-1, RBBP9, XRN2, HEATR6, CHD6, ZNF416, POLDIP3, ZNF550, SEC23B, CABIN1, ZNF823, USP10, DHX34,
MTMR1, HDAC6, ST13, ZNF473, ZNF263, ATRN, PHF5A, ASXL1, PRMT1, THOC2, ZNF587B, HIRA, ZNF134, PRPF6, ZNF317, TRPC4AP, ZNF180, ZBTB33, ZNF133, RALGAPA2, TCFL5, CYP2D7, ZNF132, MORC2, TOP3B,
CTC-471F3.5, ZNF45, RTCB, ZNF460, HNRNPL, EOLA1, ZNF737, ZNF606, DYRK1A, MCAT, DDX3X, DIP2A, ZNF337, PPIL2, ZNF536, SON, GMEB2, PCED1A, ACTR5, ZNF260, BACH1, ZNF700, FASTKD5, AKAP10, MZF1,
SF3A1, LIG1, TAFAZZIN, SS18L1, EIF2S3, BLCAP, MAPK1, ADNP, DLG3, KIZ, SPIN3, TMEM185A, RGL4, PATZ1, SNRNP70, PPP6R2, NXT1, PRDX3P1, ZNF627, YTHDF1, RALGAPB, KCTD15, UBA2, ZNF816, TOMM22,
ZNF443, TAF4, ATXN10, SPAG9, RMDN3, TNPO2, PDPK1, BTBD3, ZNF146, PTPRS, ZNF350, CDK5RAP1, ZCCHC3, TGIF2, ZMYND8, EIF3L, PLCG1, RBMX2, MED12, JADE3, TRAPPC10, DPH1, OFD1, ZFX, ZNF335,
ELMO2, PRELID3B, HIC2, RRP1B, TAF9B, ARHGAP35, FOXO4, SPATA25, GEMIN4, NELFCD, CRAMP1, NUFIP2, CERK, PJA1, FBXO7, AKAP17A, RRAGB, AF011889.5, RPL3, CSTF2, ADAR, SGSM3, YJU2B, RUNDC1, BLTP2,
CCT8, TTC28, NT5C3B, NIPSNAP1, EOLA2, CASK, MPRIP, ZNF607, ZNF222, DHX35, UXT, KAT14, HSPA13, TCF20, FTSJ1, GGT7, ZNF329, MRGBP, HMGXB4, RP11-75A9.3, GOLGA2P7, LZTR1, CFAP298, ZNF646, ZNF235,
TTLL1, CBX8, UBTF, POLR3H, DHX40, PHF21B, ESF1, ACOT8, ZNF565, NANP, MKS1, RPS11, SCML2, PBX4, C19orf12, BMP2KL, ZNF805, RTN4R, UHRF2P1, TRIM28, OGT, ZNF671, PIGU, ZBED1, PREX1,
ZNF551, RBMX, ZNF420, NUP50, RP3-389A20.5, POLR3F, PCNT, EPN2, SBF1, MTMR4, PAIP1, ZNF615, PHF6, ZNF232, ILF3, LL22NC03-80A10.6, LRRC37A16P, TP53TG5, TAF1, FAM156A, ZNF41, FAM32A, EIF4A3, SAFB, ACTG1P10
